Organism: Mus musculus
Source: Alliance of Genome Resources disease annotations
Evidence codes: IEA electronic annotation

Associated genes (8):
- Slc4a1 (solute carrier family 4 (anion exchanger), member 1): marker via orthology, IEA based on Slc4a1 (Rno)
- Edn1 (endothelin 1): implicated via orthology, IEA based on Edn1 (Rno)
- Rhcg (Rh family C glycoprotein): marker via orthology, IEA based on Rhcg (Rno)
- Kcnj16 (potassium inwardly-rectifying channel, subfamily J, member 16): implicated via orthology, IEA based on Kcnj16 (Rno)
- Dab2 (disabled 2, mitogen-responsive phosphoprotein): marker via orthology, IEA based on Dab2 (Rno)
- Myh9 (myosin, heavy polypeptide 9, non-muscle): marker via orthology, IEA based on Myh9 (Rno)
- Runx2 (runt related transcription factor 2): marker via orthology, IEA based on Runx2 (Rno)
- Slc38a3 (solute carrier family 38, member 3): marker via orthology, IEA based on Slc38a3 (Rno)

Further genes annotated to more specific terms (19):
Iscu, Dlat, Tsfm, Slc25a5, Lyrm7, Slc25a4, Pygl, Pnpla8, Suclg1, Dld, mt-Nd6, Aqp2, Mrps16, Bcs1l, Pax4, Slc25a31, Serpina7, Trmt5, Mpc1

Disease: metabolic acidosis
An acquired metabolic disease that characterized by excessive production of acid.
Identifier: DOID:0050758
Synonyms: metabolic acidoses
Parent terms: is a acquired metabolic disease; is a Acidoses
Child terms with annotated genes: diabetic ketoacidosis (3); lactic acidosis (16)
